IP6K2-IN-2
Homo sapiens, Probes & Drugs

Targets (8):
- LMNA (lamin A/C): biochemical pActivity 8.49
- IP6K1 (inositol hexakisphosphate kinase 1): biochemical pActivity 5.52
- IP6K3 (inositol hexakisphosphate kinase 3): biochemical pActivity 5.43
- HTT (huntingtin): biochemical pActivity 5.4
- ALDH1A1 (aldehyde dehydrogenase 1 family member A1): biochemical pActivity 4.65
- TGR: biochemical pActivity 4.55
- IP6K2 (inositol hexakisphosphate kinase 2): biochemical pActivity 5.06
- FFP: biochemical pActivity 4.3
